# gga-miR-12288-5p

Organism: Gallus gallus
Source: miRDB v6.0
Method: targets predicted by MirTarget, scored from 50 to 100; a score above 80 is most likely real

Predicted targets, score 90 to 100 (1):
LOC416924
